GO term: rRNA (uridine) methyltransferase activity
Species: Escherichia coli K-12
Database: Gene Ontology annotations
Description: Catalysis of the reaction: S-adenosyl-L-methionine + rRNA = S-adenosyl-L-homocysteine + rRNA containing methyluridine.
Identifier: GO:0016436
Parent terms: is a rRNA methyltransferase activity
Child terms with annotated genes: rRNA (uridine-2'-O-ribose)-methyltransferase activity (1); rRNA (uridine-C5-)-methyltransferase activity (2); rRNA (uridine-N3-)-methyltransferase activity (1)
Aspect: molecular function
Evidence codes: IEA electronic annotation; IMP mutant phenotype

Genes annotated directly (2):
- rlmC (23S rRNA m(5)U747 methyltransferase): enables, IMP PMID:12907714; IEA
- rlmE (23S rRNA 2'-O-ribose U2552 methyltransferase): enables, IEA

Further genes annotated to more specific terms (2):
- rlmD (23S rRNA m(5)U1939 methyltransferase)
- rsmE (16S rRNA m(3)U1498 methyltransferase)
